Phenotype: Increased urine urobilinogen
Species: Homo sapiens
Database: Human Phenotype Ontology gene annotations
Description: An elevated concentration of urobilinogen in the urine.
Identifier: HP:0031890
Parent terms: is a Abnormal urine urobilinogen level

Genes with this phenotype in their diseases (1):
- HMBS (hydroxymethylbilane synthase): ENCEPHALOPATHY, PORPHYRIA-RELATED (OMIM:620704, 3/3)
